Organism: Candida parapsilosis CDC317
Source: Gene Ontology annotations
Aspect: biological process
Evidence codes: IEA electronic annotation

Genes annotated directly (1):
- CDC45 (DNA replication initiation factor): acts upstream of or within, IEA

GO term: mitotic DNA replication preinitiation complex assembly
Any DNA replication preinitiation complex assembly that is involved in mitotic cell cycle.
Identifier: GO:1902977
Synonyms: DNA replication preinitiation complex formation involved in mitotic cell cycle; pre-IC complex assembly involved in mitotic cell cycle
Parent terms: is a DNA replication preinitiation complex assembly; is a mitotic cell cycle process; part of mitotic DNA replication
